GO term: actin filament organization
Species: Xenopus laevis
Database: Gene Ontology annotations
Description: A process that is carried out at the cellular level which results in the assembly, arrangement of constituent parts, or disassembly of cytoskeletal structures comprising actin filaments. Includes processes that control the spatial distribution of actin filaments, such as organizing filaments into meshworks, bundles, or other structures, as by cross-linking.
Identifier: GO:0007015
Synonyms: actin filament organisation
Parent terms: is a supramolecular fiber organization; part of actin cytoskeleton organization
Child terms with annotated genes: actin polymerization or depolymerization (15); actin nucleation (15); actin filament bundle organization (16)
Aspect: biological process
Evidence codes: IEA electronic annotation; IMP mutant phenotype

Genes annotated directly (3):
- sfrp5.L (secreted frizzled-related protein 5 L homeolog): acts upstream of or within, IMP (occurs in foregut) PMID:18981481
- gja8.L (gap junction protein alpha 8 L homeolog): acts upstream of or within, IMP PMID:31872467; IMP (part of lens development in camera-type eye; part of camera-type eye development; occurs in lens) PMID:31872467
- cav1.L (caveolin 1 L homeolog): acts upstream of or within, IMP (part of sarcomere organization) PMID:33020520

Genes annotated directly: acts upstream of or within, IEA (19):
- was.L (WASP actin nucleation promoting factor L homeolog)
- pacsin1.S (protein kinase C and casein kinase substrate in neurons 1 S homeolog)
- rhof.S (ras homolog family member F (in filopodia) S homeolog)
- evl.L (Enah/Vasp-like L homeolog)
- brk1.S (BRICK1, SCAR/WAVE actin-nucleating complex subunit S homeolog)
- wasl.S (WASP like actin nucleation promoting factor S homeolog)
- wasl.L (WASP like actin nucleation promoting factor L homeolog)
- wasll.L (neural Wiskott-Aldrich syndrome protein-like L homeolog)
- rhof.L (ras homolog family member F (in filopodia) L homeolog)
- fscn1.L (fascin actin-bundling protein 1 L homeolog)
- fscn2.S (fascin actin-bundling protein 2, retinal S homeolog)
- spire1.L (spire-type actin nucleation factor 1 L homeolog)
- fscn1.S (fascin actin-bundling protein 1 S homeolog)
- was.S (WASP actin nucleation promoting factor S homeolog)
- brk1.L (BRICK1, SCAR/WAVE actin-nucleating complex subunit L homeolog)
- fscn2.L (fascin actin-bundling protein 2, retinal L homeolog)
- evl.S (Enah/Vasp-like S homeolog)
- tmsb4x.L (thymosin beta 4 X-linked L homeolog)
- wasll.S (neural Wiskott-Aldrich syndrome protein-like S homeolog)

Further genes annotated to more specific terms (38):
arpc5.L, arpc1b.S, fam171a1.L, cul3.L, arpc3.S, cul3.S, rflnb.S, arpc3.L, dstn.S, cfl2.L, vasp.L, catip.L, rac1.L, spire2.L, rflnb.L, pls1.L, rflna.S, cfl1.L, lcp1.L, arpc1a.S, dstn.L, washc1.L, lcp1.S, cfl1.S, cfl2.S,
arpc5l.S, arpc5l.L, pls3.L, arpc2.L, spire1.S, fmn1.L, rflna.L, arpc1b.L, phactr1.S, tnfaip1.L, pls1.S, spire2.S, adprhl1.L
